# ammonium channel activity

Organism: Candida albicans SC5314
Source: Gene Ontology annotations
Aspect: molecular function
Evidence codes: IBA biological aspect of ancestor; IEA electronic annotation; IGI genetic interaction; IMP mutant phenotype

Enables the energy-independent facilitated diffusion of ammonium through a transmembrane aqueous pore or channel.

Genes annotated directly (3):
- CAALFM_C107210CA (uncharacterized protein): enables, IEA; IBA
- MEP1 (ammonium permease): enables, IGI with CGD:CAL0000712 PMID:15819622; IBA
- MEP2 (ammonium permease): enables, IGI with CGD:CAL0006337 PMID:15819622; IMP PMID:35196127; IBA

Identifier: GO:0008519
Parent terms: is a channel activity
